Organism: Homo sapiens
Source: Harmonizome dataset GeneSigDB Published Gene Signatures
Set type: PubMedID
Association: gene-PubMedID associations by PubMedID of publication reporting gene signature
Measurement: association by data aggregation

Genes (125):
- ABI3BP (ABI family member 3 binding protein)
- AFP (alpha fetoprotein)
- ALCAM (activated leukocyte cell adhesion molecule)
- AMY2A (amylase alpha 2A)
- APP (amyloid beta precursor protein)
- ARHGAP6 (Rho GTPase activating protein 6)
- ARMCX2 (armadillo repeat containing X-linked 2)
- ARMCX3 (armadillo repeat containing X-linked 3)
- ATAT1 (alpha tubulin acetyltransferase 1)
- B3GALNT1 (beta-1,3-N-acetylgalactosaminyltransferase 1 (Globoside blood group))
- BASP1 (brain abundant membrane attached signal protein 1)
- BCL2L1 (BCL2 like 1)
- BLVRB (biliverdin reductase B)
- C3 (complement C3)
- CACNA1H (calcium voltage-gated channel subunit alpha1 H)
- CACNA1S (calcium voltage-gated channel subunit alpha1 S)
- CAMP (cathelicidin antimicrobial peptide)
- CCL5 (C-C motif chemokine ligand 5)
- CCR2 (C-C motif chemokine receptor 2)
- CD163L1 (CD163 molecule like 1)
- CD177 (CD177 molecule)
- CD3D (CD3 delta subunit of T-cell receptor complex)
- CD9 (CD9 molecule)
- CHST1 (carbohydrate sulfotransferase 1)
- CNN3 (calponin 3)
- CP (ceruloplasmin)
- CPE (carboxypeptidase E)
- CPEB3 (cytoplasmic polyadenylation element binding protein 3)
- CPM (carboxypeptidase M)
- CPN1 (carboxypeptidase N subunit 1)
- CRISP3 (cysteine rich secretory protein 3)
- CRYBA4 (crystallin beta A4)
- CTSG (cathepsin G)
- CTSW (cathepsin W)
- CXCR6 (C-X-C motif chemokine receptor 6)
- DDX3Y (DEAD-box helicase 3 Y-linked)
- EGFL6 (EGF like domain multiple 6)
- ELANE (elastase, neutrophil expressed)
- ELL2 (elongation factor for RNA polymerase II 2)
- EPCAM (epithelial cell adhesion molecule)
- F2R (coagulation factor II thrombin receptor)
- F2RL1 (F2R like trypsin receptor 1)
- FADS3 (fatty acid desaturase 3)
- FGL2 (fibrinogen like 2)
- FPR1 (formyl peptide receptor 1)
- FSCN1 (fascin actin-bundling protein 1)
- FSTL1 (follistatin like 1)
- FYB1 (FYN binding protein 1)
- GBP6 (guanylate binding protein family member 6)
- GIMAP4 (GTPase, IMAP family member 4)
- GIMAP8 (GTPase, IMAP family member 8)
- GPM6A (glycoprotein M6A)
- GPR160 (G protein-coupled receptor 160)
- GRAMD1C (GRAM domain containing 1C)
- HDC (histidine decarboxylase)
- HLA-DRA (major histocompatibility complex, class II, DR alpha)
- HOOK1 (hook microtubule tethering protein 1)
- HP (haptoglobin)
- IFI16 (interferon gamma inducible protein 16)
- IFITM3 (interferon induced transmembrane protein 3)
- IGHG1 (immunoglobulin heavy constant gamma 1 (G1m marker))
- IGSF6 (immunoglobulin superfamily member 6)
- IL18R1 (interleukin 18 receptor 1)
- IL2RB (interleukin 2 receptor subunit beta)
- ISG20 (interferon stimulated exonuclease gene 20)
- ITGAL (integrin subunit alpha L)
- ITK (IL2 inducible T cell kinase)
- JCHAIN (joining chain of multimeric IgA and IgM)
- KLF9 (KLF transcription factor 9)
- KLRC1 (killer cell lectin like receptor C1)
- LCN2 (lipocalin 2)
- LHX2 (LIM homeobox 2)
- LILRB4 (leukocyte immunoglobulin like receptor B4)
- LPAR4 (lysophosphatidic acid receptor 4)
- LRG1 (leucine rich alpha-2-glycoprotein 1)
- LTB (lymphotoxin beta)
- LTB4R (leukotriene B4 receptor)
- LTF (lactotransferrin)
- LYZ (lysozyme)
- MAGED1 (MAGE family member D1)
- MMP9 (matrix metallopeptidase 9)
- MPO (myeloperoxidase)
- NBEA (neurobeachin)
- NKG7 (natural killer cell granule protein 7)
- NR1D1 (nuclear receptor subfamily 1 group D member 1)
- NR2F6 (nuclear receptor subfamily 2 group F member 6)
- OOSP1 (oocyte secreted protein 1)
- OSBPL3 (oxysterol binding protein like 3)
- PAWR (pro-apoptotic WT1 regulator)
- PGLYRP1 (peptidoglycan recognition protein 1)
- PLAAT3 (phospholipase A and acyltransferase 3)
- PLIN3 (perilipin 3)
- PLK2 (polo like kinase 2)
- PRG2 (proteoglycan 2, pro eosinophil major basic protein)
- PRLR (prolactin receptor)
- PRTN3 (proteinase 3)
- RAD51B (RAD51 paralog B)
- RASGRP3 (RAS guanyl releasing protein 3)
- RECK (reversion inducing cysteine rich protein with kazal motifs)
- RMDN2 (regulator of microtubule dynamics 2)
- S100A8 (S100 calcium binding protein A8)
- S100A9 (S100 calcium binding protein A9)
- SELENOM (selenoprotein M)
- SIVA1 (SIVA1 apoptosis inducing factor)
- SLC25A24 (solute carrier family 25 member 24)
- SLC60A1 (solute carrier family 60 member 1)
- SLFN12L (schlafen family member 12 like)
- SMR3A (submaxillary gland androgen regulated protein 3A)
- SPON1 (spondin 1)
- SPTLC1 (serine palmitoyltransferase long chain base subunit 1)
- STAT4 (signal transducer and activator of transcription 4)
- TENT5C (terminal nucleotidyltransferase 5C)
- TFEC (transcription factor EC)
- TGFBI (transforming growth factor beta induced)
- TMEM176A (transmembrane protein 176A)
- TMEM229B (transmembrane protein 229B)
- TNFRSF17 (TNF receptor superfamily member 17)
- TRBC2 (T cell receptor beta constant 2)
- VAV3 (vav guanine nucleotide exchange factor 3)
- WIPI1 (WD repeat domain, phosphoinositide interacting 1)
- XDH (xanthine dehydrogenase)
- ZBP1 (Z-DNA binding protein 1)
- ZBTB16 (zinc finger and BTB domain containing 16)
- ZBTB20 (zinc finger and BTB domain containing 20)
- ZSCAN21 (zinc finger and SCAN domain containing 21)

Gene set: 17483317-TableS3
Study: PMID:17483317
Link: http://genesigdb.org/genesigdb/signaturedetail.jsp?signatureId=17483317-TableS3
